Organism: Homo sapiens
Source: Harmonizome dataset DisGeNET Gene-Phenotype Associations
Set type: phenotype
Association: gene-phenotype associations curated from genetic association studies
Measurement: genetic association by data aggregation from genome-wide association and other genetic association studies

Genes (12):
- PRL (prolactin)
- TGFB1 (transforming growth factor beta 1)
- PGF (placental growth factor)
- BCHE (butyrylcholinesterase)
- MAOA (monoamine oxidase A)
- PDCD4 (programmed cell death 4)
- FOXO1 (forkhead box O1)
- SMAD3 (SMAD family member 3)
- C9orf72 (C9orf72-SMCR8 complex subunit)
- LEP (leptin)
- KISS1R (KISS1 receptor)
- FAAH (fatty acid amide hydrolase)

Gene list: Psychological Pseudocyesis
Link: https://www.disgenet.org/browser/0/1/0/C0033831
